Organism: Xenopus tropicalis
Source: Gene Ontology annotations
Aspect: molecular function
Evidence codes: IBA biological aspect of ancestor

Genes annotated directly (1):
- slc5a6 (solute carrier family 5 (sodium/multivitamin and iodide cotransporter), member 6): enables, IBA

GO term: sodium-dependent multivitamin transmembrane transporter activity
Enables the transfer of a solute or solutes from one side of a membrane to the other according to the reaction: multivitamin(out) + Na+(out) = multivitamin(in) + Na+(in). Multivitamins include pantothenate, biotin and lipoate.
Identifier: GO:0008523
Parent terms: is a solute:sodium symporter activity; is a vitamin transmembrane transporter activity
